# Hemolytic anemia due to diphosphoglycerate mutase deficiency

Organism: Homo sapiens
Source: Orphanet rare diseases and associated genes

Associated genes (1):
- BPGM (bisphosphoglycerate mutase): disease-causing germline mutation(s), PMID:15054810

Identifier: ORPHA:714
Parent terms: is a Other metabolic disease; is a Hemolytic anemia due to a disorder of glycolytic enzymes
